Organism: Homo sapiens
Source: Enrichr library Rummagene transcription factors
Set type: gene sets mined from supplementary tables of open-access papers
Resource: https://rummagene.com/

Genes (988):
ABCC1 ABCG1 ABCG2 ABHD12 ABHD14B ABHD4 ABHD6 ABTB2 ACAA2 ACBD3 ACCS ACKR4 ACSS2 ADA ADAMTS6 ADAP1 ADAR ADCY5 ADGRG6 ADORA2A ADRB2 AGBL2 AGFG2 AGPAT2 AHR
AKAP7 ALAD ALDH2 ALDH7A1 ALG5 AMER2 AMOT ANKFY1 ANKH ANKMY2 ANKRD22 ANKRD28 ANKRD39 ANKRD52 ANKRD54 ANKRD66 AP1G2 AP1S1 AP1S3 APBB1IP ARF5 ARHGAP23 ARHGAP25 ARHGAP9 ARHGDIB
ARHGEF11 ARHGEF16 ARHGEF25 ARHGEF3 ARL6IP5 ARV1 ASAP3 ASB13 ASB4 ASCC1 ASPH ASS1 ATAD1 ATAD2 ATF7IP2 ATIC ATP13A2 ATP23 ATP6V0A4 ATP8B4 ATXN7L3 AXL B3GNT7 B4GALNT1 BAG2
BAG3 BAHCC1 BAK1 BCAR3 BCAS3 BCORL1 BDH1 BEND7 BHLHE41 BID BIN2 BIRC3 BLTP1 BMAL1 BMPR1A BPNT2 BRCA1 BRWD3 BTK C1QL2 C1QTNF2 C1R C1S C2CD3 C5AR1
C8orf44-SGK3 CA5B CAB39L CALHM6 CAMK2D CAMK2G CAMKK1 CAPN3 CAPRIN1 CARMIL1 CASP3 CASP6 CASP8 CASP8AP2 CASP9 CASS4 CASZ1 CCDC117 CCDC126 CCDC14 CCDC170 CCDC191 CCDC51 CCDC6 CCDC81
CCDC87 CCL11 CCL13 CCL2 CCL8 CCM2L CCR1 CD163 CD302 CD37 CD52 CD80 CDC42BPA CDCP1 CDHR4 CDKN2C CEBPD CEBPE CENPH CENPU CEP152 CEP162 CEP44 CEP97 CEPT1
CFAP126 CFAP184 CFL2 CGAS CHCHD10 CHMP7 CHPT1 CHRM3 CHST15 CIDEB CIP2A CLDN12 CLIC3 CLMP CLN6 CLPP CLPX CLSTN3 CMBL CMTR1 CMTR2 CNIH4 CNP CNPY3 CNR2
COG3 COG5 COL14A1 COLEC12 COLGALT1 CORO1C COTL1 CRLF3 CRTAP CRY1 CRYBG1 CRYBG3 CSRP1 CTF1 CUL2 CUL7 CYB5A CYBRD1 CYFIP2 CYP27B1 CYP4V2 CYP7A1 DAXX DCXR DDAH2
DDI2 DDX60 DEDD2 DENND1A DENND6A DHCR24 DISC1 DISP1 DNAI3 DNAI7 DNAJB1 DNAJB9 DNAJC13 DNAJC16 DNAJC28 DNMBP DNMT1 DOCK10 DOCK2 DOCK7 DOK6 DPH5 DPY19L3 DROSHA DSTYK
DTX3L DUOXA2 DUS2 DUSP1 DUSP16 DUSP6 DYM DYRK1B DZIP1L EBI3 ECT2 EED EEIG2 EGLN2 EGR3 EHBP1 EHD1 EHD4 EIF2B3 ELF4 ELL2 ELMO1 ELOVL5 EMC9 EMCN
ENPP1 ENTPD7 EPB41L3 EPHX3 EPS8 EPSTI1 ERCC5 ERG28 ERGIC1 ERRFI1 ESD ESRP1 ETNK1 EVI2B EVL EXTL3 F3 FABP3 FAF1 FAM114A2 FAM120C FAM149A FAM20A FAM20C FAM53B
FAM76A FAM76B FAM89A FANCF FAT1 FBXL14 FBXL19 FBXO39 FBXO48 FBXO7 FBXO9 FCHO1 FEM1C FEN1 FGD4 FGFR1OP2 FGFRL1 FGR FICD FLOT2 FMO5 FMR1 FNDC3A FOCAD FOSL2
FOXS1 FPGT FRMD3 FRYL FSTL1 FUNDC1 FURIN FUT8 FXR2 FYCO1 FYTTD1 GBE1 GBP1 GBP2 GBP3 GCK GCLM GDAP2 GIMAP8 GLCE GLIPR2 GLTP GLUD1 GLUD2 GMFG
GMPR GNAT3 GNB4 GPBAR1 GPCPD1 GPR132 GPR146 GPR19 GPR31 GPR34 GPR82 GPR84 GPR88 GRK5 GSTK1 GTF2H4 GTPBP1 GTPBP2 GYG1 H1-0 H1-3 HAAO HACD4 HADH HARBI1
HCN2 HDAC9 HDGF HELQ HES7 HHEX HIRA HLX HMCES HMGXB4 HMOX2 HNMT HPCAL1 HPS3 HR HSH2D HSPA1L HSPB6 HYAL1 HYLS1 ICAM5 IDO1 IFI44L IFNA1 IFNA10
IFNA13 IFNA14 IFNA16 IFNA17 IFNA2 IFNA21 IFNA4 IFNA5 IFNA6 IFNA7 IFNA8 IFNB1 IFT27 IGSF3 IKZF2 IL7R IMPA2 INHBA INHBB INPP4A INPP5D INSR INTS2 IP6K1 IPO13
IQGAP2 IRAK2 IRF2BP1 IRF5 IRF7 IRF8 ISG20 ISOC1 ITGA4 ITGB5 ITSN1 IVNS1ABP JADE2 JCAD JMJD6 JPH4 KAT2B KBTBD4 KCNN4 KDELR3 KDM1B KDM2A KDM3A KDSR KEAP1
KHDC4 KHNYN KIAA0232 KIAA0513 KIAA0753 KIF27 KLF4 KLF7 KLHDC8B KLHL13 KLHL28 KRAS KRT23 L3HYPDH LANCL1 LARP1B LEPROT LGALS8 LGR4 LIMK1 LIN52 LIPG LMAN2L LMBR1L LMLN
LMNB1 LMO4 LNPEP LPCAT4 LPXN LRIF1 LRP8 LRRC14 LRRC42 LYPLAL1 LYSMD1 MACO1 MAD2L1BP MAD2L2 MADD MAFF MAGI3 MALT1 MAP3K5 MAP3K7 MAP3K8 MAP4K2 MAP7D2 MAPK14 MARCHF5
MARCO MARVELD1 MASP1 MATK MAX MB21D2 MBOAT1 MBOAT7 MCCC2 MCRIP2 MDN1 MED25 MERTK MESP2 MFSD2A MGAT3 MIMS2 MIOS MIS18BP1 MISP3 MMP28 MMS22L MNT MOV10 MPDZ
MPP1 MR1 MSL1 MTAP MTFP1 MTHFD1 MTRES1 MTRFR MX1 MX2 MYBPC3 MYCL MYCLP1 MYO10 MYO1F NAA30 NAAA NAGLU NAIF1 NAMPT NBEAL2 NBN NCK2 NCOA1 NDUFAF2
NDUFS3 NECTIN2 NEIL1 NENF NEURL4 NFKBID NFXL1 NGLY1 NIPSNAP2 NISCH NIT2 NKIRAS1 NLRC5 NLRP3 NLRX1 NMI NOL10 NOL4L NR1H3 NR3C2 NRIP1 NRM NRP2 NSD3 NSMF
NT5DC1 NTHL1 NTN4 NUB1 NUP153 NXPE3 OASL OGFR OLFM1 OLR1 ORC5 OSBP OTUD7B OTULINL OXCT1 OXLD1 P2RX7 P2RY1 P2RY13 PABIR2 PABPC4 PADI2 PAG1 PALB2 PAM
PAN2 PAOX PARN PARP11 PARP12 PARP2 PARP9 PARVG PBRM1 PCBD1 PDCD1LG2 PDE4A PDE7A PDE7B PDGFC PDIK1L PDK2 PDXP PELP1 PEX11A PEX26 PFAS PFN1 PHACTR2 PHC1
PHF13 PHF21A PHF23 PHIP PHLDA1 PHLDB1 PIK3CA PIK3IP1 PIM3 PITPNC1 PKIA PLA2G2D PLA2G7 PLAC8 PLAC9 PLAU PLCD1 PLCL1 PLEKHA7 PLEKHG6 PLEKHH1 PLSCR3 PLXNA1 PLXNC1 PML
PMP22 PNPT1 POLD2 PON2 PPARD PPIF PPP1R14B PPP1R37 PPP2R2A PPP3CC PRDM1 PREB PREP PRIMPOL PRKAG2 PRKAR2A PRKCE PRKDC PRPF39 PRR5L PRRG1 PRRG4 PRRT4 PSD3 PSMF1
PTGES PTGES2 PTPN13 PTPN6 PTPRJ PURG PWWP2B PXK PYCR3 R3HDM1 RAB23 RAB39A RAB3GAP1 RAC3 RADIL RAMP2 RANBP17 RAP1GAP2 RARRES1 RASA1 RASAL2 RASGRP1 RASGRP2 RASSF2 RASSF7
RBL2 RBM12B RBM4 RBMS2 RELL1 REV3L RFTN2 RFX2 RFX5 RGL1 RGS19 RGS2 RIC1 RIT1 RMI1 RNASEH2B RNASEL RND1 RNF103 RNF114 RNF125 RNF213 RNF24 RNPEP RPAP3
RPS27L RRAGC RRAS RRBP1 RREB1 RRP1B RSAD2 RUBCN RUNX3 RYBP S100A10 S100A11 SAG SAMD4A SAMD8 SAMHD1 SAP30L SASH1 SC5D SCARB1 SCIMP SCMH1 SCRN2 SDC4 SDHB
SECISBP2 SELENOP SEMA3C SENP7 SEPTIN11 SEPTIN6 SERPINB10 SERTAD3 SETDB1 SETDB2 SETX SFMBT2 SFXN1 SFXN3 SFXN5 SGCB SGK1 SGK3 SGMS2 SGPP1 SH2B1 SH2D3C SH3GLB2 SH3PXD2B SHFL
SHQ1 SHTN1 SIGMAR1 SIPA1 SIRT5 SLA SLC12A9 SLC16A14 SLC16A6 SLC16A7 SLC19A1 SLC19A2 SLC1A3 SLC22A15 SLC22A3 SLC25A13 SLC25A19 SLC25A22 SLC25A24 SLC25A28 SLC25A34 SLC25A4 SLC25A40 SLC26A9 SLC27A1
SLC27A6 SLC29A1 SLC35A5 SLC35D1 SLC35G1 SLC36A4 SLC37A2 SLC38A12 SLC38A2 SLC41A2 SLC45A4 SLC46A3 SLCO2B1 SLCO4A1 SLF2 SLX4 SLX4IP SMAD6 SMAD9 SMAGP SMARCA2 SMARCAD1 SMCHD1 SMPDL3A SNX16
SNX24 SNX30 SOCS5 SOCS7 SPAG1 SPIN1 SPIRE1 SPSB1 SPTBN1 SPTLC2 SRGAP1 SSC5D SSH2 ST3GAL3 ST6GAL1 STARD3 STARD3NL STAT1 STAT2 STEAP3 STK35 STK38L STRADA STRIP2 STRN
STX17 STX7 SUCO SUDS3 SULF2 SUPT3H SYNE2 SYNGR2 TAB2 TAOK2 TAOK3 TAP1 TBC1D22B TBC1D8 TCEAL1 TCF19 TCHP TCTA TDRD7 TEC TENT2 TENT4B TESC TESK2 TFRC
TGFBR2 TGM3 THAP1 THBS1 THRB TIA1 TIGAR TIMP2 TLK2 TLR8 TM6SF1 TMCC1 TMED8 TMEM115 TMEM131L TMEM145 TMEM150A TMEM150B TMEM151B TMEM223 TMEM238 TMEM254 TMEM268 TMEM50B TMEM52B
TMEM97 TNF TNFAIP1 TNFAIP8 TNFRSF21 TNFSF12 TNFSF12-TNFSF13 TNFSF8 TNFSF9 TOB1 TOP3A TOR1B TOR3A TP53BP1 TPD52L1 TPM1 TPST2 TRAF2 TRAFD1 TRAPPC3L TREM2 TRIM14 TRIM25 TRIM26 TRIM56
TRIM8 TRIO TRIP10 TRMT1L TSPAN13 TSPAN2 TSPYL5 TST TTC13 TTF2 TTLL12 TTYH1 TUBA8 TUBD1 TXNDC16 TXNIP TXNRD1 TYMS TYRO3 UBA7 UBAP2 UBASH3B UBE2L6 UBTD2 UNC93B1
UPP1 USF1 USP15 USP18 USP25 USP31 USP41P VASH1 VCAM1 VKORC1 VMA22 VPS13C VPS37C VPS54 VXN WARS1 WAS WDR25 WDR7 WDR76 WDR93 ZBP1 ZBTB1 ZBTB11 ZBTB39
ZBTB42 ZBTB48 ZC3H12D ZC3H4 ZCCHC2 ZCWPW1 ZDHHC14 ZDHHC18 ZDHHC20 ZDHHC8 ZFAND2A ZFAND2B ZFHX2 ZFHX3 ZFP36L1 ZFYVE26 ZMIZ1 ZNF143 ZNF280B ZNF292 ZNF316 ZNF318 ZNF322 ZNF574 ZNF598
ZNF618 ZNF638 ZNF639 ZNF648 ZNF668 ZNF703 ZNF710 ZNF804A ZSCAN2 ZSCAN20 ZSWIM3 ZUP1 ZYX

Set: PMC7468443-Data Sheet 5.xlsx-LPS 2H Over 6h-Unnamed 7 IRF6
Study: PMC7468443
